Organism: Gallus gallus
Source: Gene Ontology annotations
Aspect: biological process
Evidence codes: IBA biological aspect of ancestor; IEA electronic annotation

Genes annotated directly (2):
- TRIB1 (tribbles pseudokinase 1): involved in, IEA
- INPP5D (inositol polyphosphate-5-phosphatase D): involved in, IBA

GO term: negative regulation of neutrophil differentiation
Any process that stops, prevents, or reduces the frequency, rate or extent of neutrophil differentiation.
Identifier: GO:0045659
Synonyms: down regulation of neutrophil differentiation; down-regulation of neutrophil differentiation; downregulation of neutrophil differentiation
Parent terms: is a negative regulation of granulocyte differentiation; is a regulation of neutrophil differentiation
Regulates: negatively regulates neutrophil differentiation
